Organism: Homo sapiens
Source: Enrichr library Cancer Cell Line Encyclopedia
Set type: genes highly expressed in a cancer cell line relative to other lines
Resource: https://portals.broadinstitute.org/ccle/home

Genes (337):
AAK1, ACP3, ACRBP, ADA2, ADGRA2, AGO4, AIF1, AK2, ANKRD55, ANXA2R, AOAH, AP5B1, APAF1, APOBR, ART3, ASGR2, ATG16L2, ATP8B4, AZU1, B3GNT7, BIN2, BMX, BPI, BRCA2, BST1,
C1orf162, C3orf80, CA5BP1, CACNA2D4, CACNB1, CARD9, CAT, CCDC169, CCL23, CCR1, CCR2, CD177, CD180, CD1D, CD244, CD300LB, CD300LF, CD33, CD4, CD68, CD69, CD84, CD86, CD93, CDHR1,
CEBPE, CFD, CHCHD7, CHST13, CIDEB, CLASP2, CLEC10A, CLEC11A, CLEC12A, CLEC12B, CLEC4A, CLECL1, CLSTN2, CNR2, COL23A1, COL24A1, COL8A2, COLQ, CRABP1, CSF3R, CTSG, CX3CR1, CXCR2, CYBB, CYSLTR1,
DACH1, DCANP1, DEFA4, DEFB1, DES, DHRS9, DLX5, DLX6, DMRT3, DOK2, DPEP2, DPEP3, DYNC1I1, DYNLT5, ELANE, ELOVL3, EMB, EXOC3, F13A1, FBXO4, FCAR, FCER1G, FCN1, FES, FGR,
FLT3, FRY, FRY-AS1, FTCDNL1, FUT4, FYB1, GABRA4, GANC, GAPT, GFI1, GJB6, GLT1D1, GLYATL1, GPA33, GPR20, GPR34, GPRASP3, GTPBP10, GZMA, GZMH, HAL, HCK, HHLA2, HK3, HLA-DRB6,
HOMER3, HOXA11-AS, HOXA6, HP, HTR1F, IGSF10, IGSF6, IL12A, IL17RA, IL18R1, IL18RAP, IL31RA, IL3RA, IRAK3, IRF8, ITGAL, ITGAM, ITGAX, ITGB2, KBTBD11, KCNA3, KCNE5, KCNN2, KIAA0930, KLHDC1,
KLRF1, LAIR1, LAT2, LDHD, LILRA2, LILRA5, LILRB2, LINC00477, LINC01590, LOC100271722, LOC100288432, LOC100506502, LOC100506585, LOC100506866, LOC100506882, LOC100507309, LOC100507330, LOC100507642, LOC100652740, LOC153684, LOC157627, LOC200772, LOC201477, LOC254559, LOC283663,
LOC283887, LOC339874, LOC440993, LOC728606, LOC84989, LPL, LRCH4, LRMDA, LRRC25, LSP1, LST1, LTB4R, LTC4S, LY86, LYST, LYZ, MATK, MBNL1, MCEMP1, MICU1, MIR17HG, MNDA, MPO, MROCKI, MRTFA,
MS4A14, MS4A4A, MS4A6A, MS4A7, MT1G, MYO1F, NCAM2, NFAM1, NFE2, NIPSNAP3B, NKG7, NLRC4, NLRP3, NME8, NMNAT3, NRGN, NUDT16L2P, NXF3, OLIG1, OLIG2, ORM1, ORM2, OTOF, OTULINL, OVOL1,
P2RX1, P2RY13, PADI4, PAPLN, PARVG, PECAM1, PENK, PHACTR3, PHKA2, PIK3R5, PIK3R6, PILRA, PIWIL4, PLAG1, PLB1, PLD4, PLEK, PLPPR3, PNOC, PNPLA1, PPFIA4, PPP1R27, PRAM1, PRLR, PRTN3,
PSMA8, PSTPIP1, PTGER2, PTPRN2, RAB2A, RAB37, RALGAPA2, RASGRP4, RET, RETN, RGL4, RGS18, RNASE2, RNASE2CP, RNASE3, RNASE6, RPA4, RRN3P2, RSBN1L, RXFP2, S100A12, S100A8, SAMHD1, SCGB3A1, SCPEP1,
SEL1L2, SERPINB10, SERPINB8, SERPINI2, SHISAL2A, SIGLEC17P, SIGLEC7, SIGLEC9, SIRPB1, SIRPB2, SIRPD, SKIDA1, SLA, SLC15A2, SLC22A15, SLC25A40, SLC26A8, SLC29A4, SLC2A9, SLC51A, SLCO4C1, SNAI3, SPI1, SPINK2, SPNS3,
ST3GAL3, SUCNR1, TAL2, TASL, TBC1D1, TBC1D12, TDRD7, TET2, TFEC, TGM5, THBS4, TIFAB, TIPE2, TLR2, TLR8, TMEM176B, TNFSF13B, TNFSF14, TNN, TOP1MT, TRAPPC9, TRIM35, TSLP, TSPAN32, TSPOAP1,
TYROBP, UPK3A, USP44, USP51, VAT1L, WDR49, ZBTB33, ZCWPW1, ZEB2, ZFP57, ZNF438, ZNF521

Set: NOMO1 HAEMATOPOIETIC AND LYMPHOID TISSUE
